# PMC9528698-NIHMS1835045-supplement-Supp Table 28 9.Xlsx-Control TTN-Gene TTN

Organism: Homo sapiens
Source: Enrichr library Rummagene kinases
Set type: gene sets mined from supplementary tables of open-access papers
Resource: https://rummagene.com/

Genes (101):
CFD, WDR45, TPI1, ST3GAL5, CXCL10, C1R, G0S2, PITPNC1, IFI27, IFI27L1, ATF6B, TINAGL1, IFITM2, TIMP1, GRXCR2, LDHA, OAZ2, PLN, ADH1B, RPLP2, CRISPLD2, NAV1, MT2A, COXFA4L2, TAGLN,
SNRPD2, GPX3, GPAT2, PFN1, NGF, EIF5A, TOB1, BHLHE40, DUSP1, RPL13A, RASSF1, PTMA, SRGN, RASD1, PTP4A3, SELENOM, COX7A2, BMX, ADAMTS1, SOCS3, NR4A1, DDIT4, IGFBP5, TUBB, NAA30,
RHOC, S100A6, ADH1C, ISYNA1, EIF5AL1, COL1A1, HNRNPH2, ATP1B3, HSPB1, IFITM3, RPL34, IFI27L2, NPC2, RPS14, SLC2A14, ADH1A, FAM43A, ANGPT2, C7, GABBR2, C1S, RPL27A, ADAMTS9, ADAMTS4, SLC2A4,
ENPEP, PLA2G2A, RPS17, IFIT3, BSG, LRP4, KCNJ8, CD44, MT1X, RPL3, SSTR2, ISG15, PDE10A, JUNB, TAGLN2, P4HB, CCL2, OSMR, CSRP1, ACTA2, COX7A2P2, TPM2, TP53I11, SLC2A3, PPP1R14A,
LINGO1

Study: PMC9528698
